Organism: Mus musculus
Source: miEAA, GO Annotations indirect mature

microRNAs (2):
mmu-let-7b-5p mmu-miR-30e-5p

microRNA set: nucleoside transport (GO:0015858)
